GO term: positive regulation of miRNA transcription
Species: Xenopus tropicalis
Database: Gene Ontology annotations
Description: Any process that activates or increases the frequency, rate or extent of microRNA (miRNA) gene transcription.
Identifier: GO:1902895
Synonyms: positive regulation of microRNA gene transcription; positive regulation of pri-miRNA gene transcription; positive regulation of pri-miRNA transcription by RNA polymerase II; positive regulation of pri-miRNA transcription from RNA polymerase II promoter; positive regulation of primary miRNA gene transcription; up regulation of pri-miRNA transcription from RNA polymerase II promoter
Parent terms: is a positive regulation of DNA-templated transcription; is a regulation of miRNA transcription; is a positive regulation of miRNA metabolic process
Regulates: positively regulates miRNA transcription
Aspect: biological process
Evidence codes: IBA biological aspect of ancestor; IEA electronic annotation

Genes annotated directly (2):
- srf (serum response factor): acts upstream of or within, IEA
- gata2 (GATA binding protein 2): involved in, IBA
